Organism: Homo sapiens
Source: Probes & Drugs

Targets (4):
- CA1 (carbonic anhydrase 1): biochemical pActivity 7.89
- CA2 (carbonic anhydrase 2): biochemical pActivity 5.56
- CAN2: biochemical pActivity 6.14
- NCE103: biochemical pActivity 5.72

Compound: PHENYLSULFAMIDE
